# Pontocerebellar hypoplasia type 4

Organism: Homo sapiens
Source: Orphanet rare diseases and associated genes

A severe, genetic form of pontocerebellar hypoplasia (PCH) characterized by delayed neocortical maturation with underdeveloped cerebral hemispheres and pontocerebellar hypoplasia and a severely affected vermis. Clinically, the disorder manifests with prenatal onset of polyhydramnios and contractures followed by hypertonia, severe clonus, primary hypoventilation leading to an early postnatal death.

Associated genes (1):
- TSEN54 (tRNA splicing endonuclease subunit 54): disease-causing germline mutation(s)

Identifier: ORPHA:166063
Parent terms: is a Pontocerebellar hypoplasia
